Organism: Homo sapiens
Source: KEA3, ARCHS4.coexp library
Content: genes co-expressed with the kinase across public RNA-seq samples

Co-expressed genes (300):
SASH1, RAPGEF5, MFGE8, SLC25A23, LRP1, ADAMTS2, SPTAN1, QSOX1, NFATC4, PACS2, LAMA2, NCS1, BCAR1, GAS6, SIRPA, SKI, ZBTB4, ZNF469, BGN, TP53INP2, MRGPRF, LPAR1, GNB1, LTBP3, GPC1,
APLP2, RUSC2, PLOD1, NIBAN2, ADAMTS7, LZTS2, MAPK8IP1, IL1R1, COL8A1, LRRC32, ARHGEF25, MYL9, CHST1, FBLN5, CAV1, BMP1, COL5A1, DAAM2, FKBP9, COL6A1, PLPP3, DIRAS1, VWF, LTBP1, AFAP1,
ITGB1, KIRREL1, NDST1, P3H3, MAPRE3, CD99L2, PODN, ALDH1L2, PLXNB2, EPAS1, APP, UNC5B, PIP5K1C, ADAM33, SORT1, ARHGEF17, THBS2, ITGB5, NBL1, ACVRL1, NLGN2, CKAP4, BRSK1, VASN, GNS,
MRAS, PKD1, RAB11FIP5, SPOCK1, COL6A3, BOK, DOCK1, HEG1, PTPRM, MPRIP, PXDC1, NID1, ECE1, ADGRA2, TAGLN, MRC2, CAVIN1, SH3BP4, TRIM8, SOX18, PXDN, MMRN2, DCTN1, DAB2IP, MYO1C,
TNS1, CREB3L1, ADD1, ARHGAP35, TNS2, MXD4, PIP4K2B, COL1A2, TSPAN4, HSPG2, RECK, TIMP2, HIPK2, TBC1D16, IGFBP7, SHANK3, SERPINH1, SYNPO, TOM1L2, LGI3, SELENON, CD151, RTL8C, ROBO4, HDLBP,
CDH5, IGFBP4, MEGF8, BCL2L2, MTSS2, NFE2L1, LAMB2, NFIX, FAM219A, ATN1, PPP1R12C, CLEC14A, NFIC, CD81, ITGAV, FBLN2, MCAM, TPM4, COL4A1, TP53I11, TRIO, FAM43A, THBS1, PRKACA, CRIM1,
LAMC1, TBC1D9B, MEGF6, LAMB1, SH3PXD2A, KANK2, COL16A1, IL6ST, CNTNAP1, CALD1, EXT1, COL12A1, NUCB1, PARVA, MXRA8, LOX, FKBP10, MAP7D1, FAM171A1, APLP1, ATP2B4, TPPP, CTIF, TRAM2, SLC12A4,
CCDC80, DKK3, ARHGAP23, GASK1B, COL1A1, EMILIN1, RTN4, THRA, SERPINE1, FAM20C, MAP4, CLIP3, MAPK11, CDC42BPB, COL6A2, ADAMTSL1, PALM2AKAP2, TEF, FBN1, ABL1, CYTH3, GNG12, SLC39A13, PDGFRB, ZNF358,
ATP2A2, CEMIP, MLLT1, CD93, PCOLCE, EHD2, NHERF2, ABR, DLG4, RCN3, CYBRD1, CADM3, SSC5D, LOXL1, JCAD, EFEMP2, CERCAM, DAPK3, EFEMP1, FBLIM1, COL4A2, PRRX1, LOXL2, MICAL2, SCARB2,
ITGA5, DLC1, DOCK6, KIF1C, LYNX1, ANGPTL2, NRP1, PLSCR4, DCHS1, NDRG4, AMOTL2, ADAM9, CD276, CDC50A, RHOB, CLIC4, CNOT12, EVI5L, ITGBL1, NACC2, UBTD1, EVC, MMP14, MYH9, SPARC,
PCDHGB5, SYDE1, NID2, TNS3, FSTL1, CD248, SLIT3, PHLDB1, ZC3H7B, NTN4, LAMA4, DOCK9, TSPAN9, SNX33, TIE1, CDH11, TTYH3, MYOF, SORBS3, CLSTN1, PLBD2, PLXND1, MAPK8IP3, ITGA11, VAT1,
TMTC1, CSRP1, MMP2, GDI1, LAMP1, DNAJB2, TAOK2, PALM, FN1, MXRA7, SCARF2, CHPF2, PLEKHM2, PTPRB, TGFBR2, MAP1A, FAM168A, ZBTB47, SPTBN1, THY1, ZCCHC24, ENG, LTBP2, DDR2, TMEM184B

Kinase: RPS6KA2 (ribosomal protein S6 kinase A2)
